# carbon-nitrogen ligase activity, with glutamine as amido-N-donor

Organism: Xenopus laevis
Source: Gene Ontology annotations
Aspect: molecular function
Evidence codes: IEA electronic annotation

Catalysis of the transfer of the amide nitrogen of glutamine to a substrate. Usually composed of two subunits or domains, one that first hydrolyzes glutamine, and then transfers the resulting ammonia to the second subunit (or domain), where it acts as a source of nitrogen.

Genes annotated directly (3):
- gatc.L (glutamyl-tRNA(Gln) amidotransferase, subunit C L homeolog): enables, IEA
- qrsl1.L (QRSL1, glutaminyl-tRNA amidotransferase subunit A L homeolog): enables, IEA
- gatb.L (glutamyl-tRNA(Gln) amidotransferase, subunit B L homeolog): enables, IEA

Further genes annotated to more specific terms (7):
- asns.L (asparagine synthetase (glutamine-hydrolyzing) L homeolog)
- cad.L (carbamoyl-phosphate synthetase 2, aspartate transcarbamylase, and dihydroorotase L homeolog)
- cps1.L (carbamoyl-phosphate synthase 1 L homeolog)
- gmps.L (guanine monophosphate synthase L homeolog)
- gmps.S (guanine monophosphate synthase S homeolog)
- nadsyn1.L (NAD synthetase 1 L homeolog)
- pfas.S (phosphoribosylformylglycinamidine synthase S homeolog)

Identifier: GO:0016884
Parent terms: is a ligase activity, forming carbon-nitrogen bonds
Child terms with annotated genes: GMP synthase (glutamine-hydrolyzing) activity (2); NAD+ synthase (glutamine-hydrolyzing) activity (1); asparagine synthase (glutamine-hydrolyzing) activity (1); carbamoyl-phosphate synthase (glutamine-hydrolyzing) activity (2); phosphoribosylformylglycinamidine synthase activity (1); glutaminyl-tRNA synthase (glutamine-hydrolyzing) activity (3)
